Lomitapide
Homo sapiens, Harmonizome dataset DrugBank Drug Targets

A member of the class of benzamides obtained by formal condensation of the carboxy group of 4'-(trifluoromethyl)biphenyl-2-carboxylic acid with the primary amino group of 9-[4-(4-aminopiperidin-1-yl)butyl]-N-(2,2,2-trifluoroethyl)-9H-fluorene-9-carboxamide. Used (as its mesylate salt) as a complement to a low-fat diet and other lipid-lowering treatments in patients with homozygous familial hypercholesterolemia. (Chemical Entities of Biological Interest Ontology, CHEBI_72297)

Link: http://www.drugbank.ca/drugs/DB08827
Set type: drug
Association: protein-drug associations by manual literature curation
Measurement: association by literature curation

Genes (1):
- MTTP (microsomal triglyceride transfer protein)
